GO term: multi-ciliated epithelial cell differentiation
Species: Rattus norvegicus
Database: Gene Ontology annotations
Description: The process in which a relatively unspecialized cell acquires the specialized features of a multi-ciliated epithelial cell.
Identifier: GO:1903251
Parent terms: is a columnar/cuboidal epithelial cell differentiation
Child terms with annotated genes: lung ciliated cell differentiation (1); de novo centriole assembly involved in multi-ciliated epithelial cell differentiation (4)
Aspect: biological process
Evidence codes: ISO sequence orthology; ISS sequence or structural similarity

Genes annotated directly (5):
- Ccno (cyclin O): involved in, ISO
- Deup1 (deuterosome assembly protein 1): involved in, ISS; ISO
- Gmnc (geminin coiled-coil domain containing): acts upstream of or within, ISO
- Mcidas (multiciliate differentiation and DNA synthesis associated cell cycle protein): involved in, ISS
- Ttc8 (tetratricopeptide repeat domain 8): acts upstream of or within, ISO

Further genes annotated to more specific terms (4):
Ccdc78, Plk4, Nfib, Cep63
